# DNA-binding transcription factor binding (GO:0140297) (part 2 of 2)

Organism: Homo sapiens
Source: miEAA, GO Annotations indirect mature

microRNAs, continued:
hsa-miR-4734, hsa-miR-4735-5p, hsa-miR-4737, hsa-miR-4739, hsa-miR-4741, hsa-miR-4742-3p, hsa-miR-4742-5p, hsa-miR-4743-3p, hsa-miR-4743-5p, hsa-miR-4744, hsa-miR-4745-5p, hsa-miR-4747-5p, hsa-miR-4748, hsa-miR-4749-3p, hsa-miR-4749-5p, hsa-miR-4750-3p, hsa-miR-4751, hsa-miR-4752, hsa-miR-4753-3p, hsa-miR-4755-3p, hsa-miR-4755-5p, hsa-miR-4756-3p, hsa-miR-4756-5p, hsa-miR-4757-5p, hsa-miR-4758-5p,
hsa-miR-4759, hsa-miR-4760-3p, hsa-miR-4760-5p, hsa-miR-4762-5p, hsa-miR-4763-3p, hsa-miR-4763-5p, hsa-miR-4765, hsa-miR-4766-5p, hsa-miR-4767, hsa-miR-4768-3p, hsa-miR-4768-5p, hsa-miR-4769-5p, hsa-miR-4770, hsa-miR-4771, hsa-miR-4772-3p, hsa-miR-4772-5p, hsa-miR-4773, hsa-miR-4774-5p, hsa-miR-4775, hsa-miR-4776-3p, hsa-miR-4777-5p, hsa-miR-4778-3p, hsa-miR-4778-5p, hsa-miR-4779, hsa-miR-4781-3p,
hsa-miR-4781-5p, hsa-miR-4782-3p, hsa-miR-4782-5p, hsa-miR-4784, hsa-miR-4786-5p, hsa-miR-4789-3p, hsa-miR-4789-5p, hsa-miR-4790-3p, hsa-miR-4790-5p, hsa-miR-4793-3p, hsa-miR-4793-5p, hsa-miR-4794, hsa-miR-4795-3p, hsa-miR-4795-5p, hsa-miR-4796-3p, hsa-miR-4796-5p, hsa-miR-4797-3p, hsa-miR-4797-5p, hsa-miR-4798-5p, hsa-miR-4800-3p, hsa-miR-4800-5p, hsa-miR-4801, hsa-miR-4802-3p, hsa-miR-4802-5p, hsa-miR-4803,
hsa-miR-4804-3p, hsa-miR-483-3p, hsa-miR-483-5p, hsa-miR-484, hsa-miR-485-3p, hsa-miR-485-5p, hsa-miR-486-3p, hsa-miR-486-5p, hsa-miR-487a-5p, hsa-miR-487b-3p, hsa-miR-487b-5p, hsa-miR-488-3p, hsa-miR-490-3p, hsa-miR-490-5p, hsa-miR-491-3p, hsa-miR-491-5p, hsa-miR-492, hsa-miR-493-3p, hsa-miR-493-5p, hsa-miR-494-3p, hsa-miR-495-3p, hsa-miR-495-5p, hsa-miR-496, hsa-miR-497-3p, hsa-miR-497-5p,
hsa-miR-498-5p, hsa-miR-499a-3p, hsa-miR-499a-5p, hsa-miR-499b-3p, hsa-miR-5000-3p, hsa-miR-5001-3p, hsa-miR-5001-5p, hsa-miR-5002-3p, hsa-miR-5002-5p, hsa-miR-5003-5p, hsa-miR-5004-5p, hsa-miR-5006-3p, hsa-miR-5006-5p, hsa-miR-5007-3p, hsa-miR-5008-3p, hsa-miR-500a-5p, hsa-miR-500b-3p, hsa-miR-500b-5p, hsa-miR-501-5p, hsa-miR-5010-3p, hsa-miR-5010-5p, hsa-miR-5011-3p, hsa-miR-5011-5p, hsa-miR-502-5p, hsa-miR-503-3p,
hsa-miR-503-5p, hsa-miR-5047, hsa-miR-505-3p, hsa-miR-505-5p, hsa-miR-506-3p, hsa-miR-506-5p, hsa-miR-507, hsa-miR-508-5p, hsa-miR-5087, hsa-miR-5088-3p, hsa-miR-5088-5p, hsa-miR-5089-3p, hsa-miR-5089-5p, hsa-miR-509-3p, hsa-miR-5093, hsa-miR-5094, hsa-miR-510-5p, hsa-miR-5100, hsa-miR-511-3p, hsa-miR-511-5p, hsa-miR-512-3p, hsa-miR-512-5p, hsa-miR-513a-3p, hsa-miR-513a-5p, hsa-miR-513c-3p,
hsa-miR-513c-5p, hsa-miR-514a-3p, hsa-miR-514b-3p, hsa-miR-514b-5p, hsa-miR-515-5p, hsa-miR-516a-3p, hsa-miR-516a-5p, hsa-miR-516b-3p, hsa-miR-516b-5p, hsa-miR-517-5p, hsa-miR-5186, hsa-miR-5187-5p, hsa-miR-5189-3p, hsa-miR-5189-5p, hsa-miR-518a-5p, hsa-miR-518d-5p, hsa-miR-518e-5p, hsa-miR-518f-5p, hsa-miR-5192, hsa-miR-5193, hsa-miR-5196-3p, hsa-miR-5196-5p, hsa-miR-5197-3p, hsa-miR-5197-5p, hsa-miR-519a-3p,
hsa-miR-519a-5p, hsa-miR-519b-3p, hsa-miR-519b-5p, hsa-miR-519c-3p, hsa-miR-519c-5p, hsa-miR-519d-3p, hsa-miR-519d-5p, hsa-miR-519e-5p, hsa-miR-520a-3p, hsa-miR-520a-5p, hsa-miR-520b-3p, hsa-miR-520c-3p, hsa-miR-520c-5p, hsa-miR-520d-3p, hsa-miR-520d-5p, hsa-miR-520e-3p, hsa-miR-520f-3p, hsa-miR-520f-5p, hsa-miR-520g-3p, hsa-miR-520h, hsa-miR-522-3p, hsa-miR-522-5p, hsa-miR-523-5p, hsa-miR-524-3p, hsa-miR-524-5p,
hsa-miR-525-3p, hsa-miR-525-5p, hsa-miR-526a-5p, hsa-miR-526b-3p, hsa-miR-526b-5p, hsa-miR-527, hsa-miR-532-3p, hsa-miR-532-5p, hsa-miR-539-5p, hsa-miR-541-3p, hsa-miR-541-5p, hsa-miR-542-3p, hsa-miR-542-5p, hsa-miR-543, hsa-miR-544a, hsa-miR-544b, hsa-miR-545-3p, hsa-miR-545-5p, hsa-miR-548a-3p, hsa-miR-548a-5p, hsa-miR-548aa, hsa-miR-548ab, hsa-miR-548ac, hsa-miR-548ad-5p, hsa-miR-548ae-3p,
hsa-miR-548ae-5p, hsa-miR-548ag, hsa-miR-548ah-3p, hsa-miR-548ah-5p, hsa-miR-548ai, hsa-miR-548aj-3p, hsa-miR-548aj-5p, hsa-miR-548ak, hsa-miR-548am-3p, hsa-miR-548am-5p, hsa-miR-548an, hsa-miR-548ao-3p, hsa-miR-548ao-5p, hsa-miR-548ap-3p, hsa-miR-548ap-5p, hsa-miR-548aq-3p, hsa-miR-548aq-5p, hsa-miR-548ar-3p, hsa-miR-548ar-5p, hsa-miR-548as-3p, hsa-miR-548as-5p, hsa-miR-548at-3p, hsa-miR-548at-5p, hsa-miR-548au-3p, hsa-miR-548au-5p,
hsa-miR-548av-3p, hsa-miR-548av-5p, hsa-miR-548aw, hsa-miR-548ax, hsa-miR-548ay-3p, hsa-miR-548ay-5p, hsa-miR-548az-3p, hsa-miR-548az-5p, hsa-miR-548b-5p, hsa-miR-548ba, hsa-miR-548bb-3p, hsa-miR-548bb-5p, hsa-miR-548c-3p, hsa-miR-548c-5p, hsa-miR-548d-3p, hsa-miR-548d-5p, hsa-miR-548e-3p, hsa-miR-548e-5p, hsa-miR-548f-3p, hsa-miR-548f-5p, hsa-miR-548g-3p, hsa-miR-548g-5p, hsa-miR-548h-3p, hsa-miR-548h-5p, hsa-miR-548i,
hsa-miR-548j-3p, hsa-miR-548j-5p, hsa-miR-548k, hsa-miR-548l, hsa-miR-548m, hsa-miR-548n, hsa-miR-548o-3p, hsa-miR-548o-5p, hsa-miR-548p, hsa-miR-548q, hsa-miR-548s, hsa-miR-548t-3p, hsa-miR-548t-5p, hsa-miR-548u, hsa-miR-548v, hsa-miR-548w, hsa-miR-548x-3p, hsa-miR-548x-5p, hsa-miR-548y, hsa-miR-548z, hsa-miR-550a-3-5p, hsa-miR-550a-3p, hsa-miR-550a-5p, hsa-miR-550b-3p, hsa-miR-552-3p,
hsa-miR-555, hsa-miR-556-5p, hsa-miR-557, hsa-miR-5571-5p, hsa-miR-5572, hsa-miR-5579-5p, hsa-miR-558, hsa-miR-5580-3p, hsa-miR-5580-5p, hsa-miR-5581-3p, hsa-miR-5581-5p, hsa-miR-5582-3p, hsa-miR-5583-3p, hsa-miR-5584-5p, hsa-miR-5585-3p, hsa-miR-5585-5p, hsa-miR-5586-3p, hsa-miR-5587-3p, hsa-miR-5587-5p, hsa-miR-5588-3p, hsa-miR-5589-3p, hsa-miR-5589-5p, hsa-miR-559, hsa-miR-5590-3p, hsa-miR-5591-3p,
hsa-miR-5591-5p, hsa-miR-561-3p, hsa-miR-562, hsa-miR-564, hsa-miR-567, hsa-miR-568, hsa-miR-5680, hsa-miR-5681a, hsa-miR-5681b, hsa-miR-5682, hsa-miR-5683, hsa-miR-5684, hsa-miR-5687, hsa-miR-5688, hsa-miR-5689, hsa-miR-569, hsa-miR-5692a, hsa-miR-5692b, hsa-miR-5692c, hsa-miR-5693, hsa-miR-5694, hsa-miR-5695, hsa-miR-5696, hsa-miR-5697, hsa-miR-5698,
hsa-miR-5699-3p, hsa-miR-570-5p, hsa-miR-5700, hsa-miR-5701, hsa-miR-5702, hsa-miR-5703, hsa-miR-5706, hsa-miR-571, hsa-miR-573, hsa-miR-574-3p, hsa-miR-574-5p, hsa-miR-575, hsa-miR-576-5p, hsa-miR-578, hsa-miR-579-3p, hsa-miR-580-3p, hsa-miR-580-5p, hsa-miR-581, hsa-miR-582-5p, hsa-miR-583, hsa-miR-584-3p, hsa-miR-585-5p, hsa-miR-586, hsa-miR-587, hsa-miR-588,
hsa-miR-589-3p, hsa-miR-590-3p, hsa-miR-590-5p, hsa-miR-591, hsa-miR-592, hsa-miR-593-3p, hsa-miR-595, hsa-miR-598-3p, hsa-miR-599, hsa-miR-600, hsa-miR-601, hsa-miR-603, hsa-miR-605-3p, hsa-miR-6068, hsa-miR-607, hsa-miR-6072, hsa-miR-6073, hsa-miR-6074, hsa-miR-6076, hsa-miR-6077, hsa-miR-6079, hsa-miR-608, hsa-miR-6081, hsa-miR-6083, hsa-miR-6085,
hsa-miR-6086, hsa-miR-6088, hsa-miR-6089, hsa-miR-609, hsa-miR-6090, hsa-miR-611, hsa-miR-612, hsa-miR-6124, hsa-miR-6127, hsa-miR-6128, hsa-miR-6129, hsa-miR-613, hsa-miR-6130, hsa-miR-6131, hsa-miR-6132, hsa-miR-6133, hsa-miR-6134, hsa-miR-615-3p, hsa-miR-615-5p, hsa-miR-616-3p, hsa-miR-616-5p, hsa-miR-617, hsa-miR-618, hsa-miR-619-3p, hsa-miR-619-5p,
hsa-miR-622, hsa-miR-623, hsa-miR-624-3p, hsa-miR-625-3p, hsa-miR-625-5p, hsa-miR-627-3p, hsa-miR-627-5p, hsa-miR-628-3p, hsa-miR-629-3p, hsa-miR-629-5p, hsa-miR-630, hsa-miR-631, hsa-miR-633, hsa-miR-637, hsa-miR-639, hsa-miR-642a-3p, hsa-miR-642a-5p, hsa-miR-642b-3p, hsa-miR-642b-5p, hsa-miR-644a, hsa-miR-646, hsa-miR-648, hsa-miR-649, hsa-miR-6499-3p, hsa-miR-650,
hsa-miR-6501-3p, hsa-miR-6501-5p, hsa-miR-6502-5p, hsa-miR-6503-5p, hsa-miR-6504-3p, hsa-miR-6505-3p, hsa-miR-6505-5p, hsa-miR-6506-5p, hsa-miR-6507-3p, hsa-miR-6507-5p, hsa-miR-6508-5p, hsa-miR-6509-3p, hsa-miR-6509-5p, hsa-miR-651-3p, hsa-miR-651-5p, hsa-miR-6510-5p, hsa-miR-6511a-3p, hsa-miR-6511a-5p, hsa-miR-6511b-3p, hsa-miR-6511b-5p, hsa-miR-6512-3p, hsa-miR-6512-5p, hsa-miR-6513-5p, hsa-miR-6514-5p, hsa-miR-6515-3p,
hsa-miR-6515-5p, hsa-miR-6516-3p, hsa-miR-6516-5p, hsa-miR-652-3p, hsa-miR-653-3p, hsa-miR-654-3p, hsa-miR-654-5p, hsa-miR-655-3p, hsa-miR-655-5p, hsa-miR-656-3p, hsa-miR-656-5p, hsa-miR-657, hsa-miR-659-3p, hsa-miR-660-3p, hsa-miR-660-5p, hsa-miR-661, hsa-miR-663a, hsa-miR-663b, hsa-miR-664a-3p, hsa-miR-664a-5p, hsa-miR-664b-3p, hsa-miR-665, hsa-miR-670-3p, hsa-miR-670-5p, hsa-miR-671-5p,
hsa-miR-6715b-3p, hsa-miR-6715b-5p, hsa-miR-6716-5p, hsa-miR-6719-3p, hsa-miR-6720-3p, hsa-miR-6720-5p, hsa-miR-6721-5p, hsa-miR-6722-3p, hsa-miR-6726-5p, hsa-miR-6727-3p, hsa-miR-6728-5p, hsa-miR-6729-3p, hsa-miR-6729-5p, hsa-miR-6730-3p, hsa-miR-6731-5p, hsa-miR-6732-5p, hsa-miR-6733-5p, hsa-miR-6734-3p, hsa-miR-6734-5p, hsa-miR-6735-5p, hsa-miR-6736-3p, hsa-miR-6736-5p, hsa-miR-6737-3p, hsa-miR-6737-5p, hsa-miR-6738-3p,
hsa-miR-6739-3p, hsa-miR-6739-5p, hsa-miR-6740-5p, hsa-miR-6741-3p, hsa-miR-6741-5p, hsa-miR-6742-3p, hsa-miR-6742-5p, hsa-miR-6743-3p, hsa-miR-6743-5p, hsa-miR-6744-3p, hsa-miR-6744-5p, hsa-miR-6745, hsa-miR-6746-5p, hsa-miR-6747-3p, hsa-miR-6747-5p, hsa-miR-6748-3p, hsa-miR-6749-3p, hsa-miR-675-3p, hsa-miR-675-5p, hsa-miR-6751-5p, hsa-miR-6752-3p, hsa-miR-6752-5p, hsa-miR-6753-3p, hsa-miR-6753-5p, hsa-miR-6754-3p,
hsa-miR-6754-5p, hsa-miR-6755-3p, hsa-miR-6755-5p, hsa-miR-6756-3p, hsa-miR-6756-5p, hsa-miR-6757-3p, hsa-miR-6757-5p, hsa-miR-6758-3p, hsa-miR-6758-5p, hsa-miR-676-3p, hsa-miR-6760-3p, hsa-miR-6760-5p, hsa-miR-6761-5p, hsa-miR-6762-3p, hsa-miR-6762-5p, hsa-miR-6763-5p, hsa-miR-6764-3p, hsa-miR-6764-5p, hsa-miR-6765-3p, hsa-miR-6765-5p, hsa-miR-6766-3p, hsa-miR-6766-5p, hsa-miR-6768-3p, hsa-miR-6768-5p, hsa-miR-6769a-3p,
hsa-miR-6769a-5p, hsa-miR-6769b-3p, hsa-miR-6769b-5p, hsa-miR-6770-5p, hsa-miR-6771-3p, hsa-miR-6771-5p, hsa-miR-6772-5p, hsa-miR-6773-3p, hsa-miR-6777-5p, hsa-miR-6778-3p, hsa-miR-6778-5p, hsa-miR-6779-3p, hsa-miR-6779-5p, hsa-miR-6780a-3p, hsa-miR-6780a-5p, hsa-miR-6780b-5p, hsa-miR-6781-3p, hsa-miR-6781-5p, hsa-miR-6782-3p, hsa-miR-6783-3p, hsa-miR-6783-5p, hsa-miR-6784-3p, hsa-miR-6785-5p, hsa-miR-6787-3p, hsa-miR-6787-5p,
hsa-miR-6788-5p, hsa-miR-6789-3p, hsa-miR-6789-5p, hsa-miR-6790-3p, hsa-miR-6790-5p, hsa-miR-6791-3p, hsa-miR-6791-5p, hsa-miR-6792-3p, hsa-miR-6793-3p, hsa-miR-6793-5p, hsa-miR-6794-5p, hsa-miR-6795-5p, hsa-miR-6796-3p, hsa-miR-6797-3p, hsa-miR-6797-5p, hsa-miR-6798-3p, hsa-miR-6798-5p, hsa-miR-6799-3p, hsa-miR-6799-5p, hsa-miR-6800-5p, hsa-miR-6802-3p, hsa-miR-6802-5p, hsa-miR-6803-5p, hsa-miR-6804-3p, hsa-miR-6804-5p,
hsa-miR-6805-5p, hsa-miR-6806-3p, hsa-miR-6806-5p, hsa-miR-6807-5p, hsa-miR-6808-5p, hsa-miR-6809-3p, hsa-miR-6809-5p, hsa-miR-6810-5p, hsa-miR-6811-5p, hsa-miR-6812-3p, hsa-miR-6812-5p, hsa-miR-6813-3p, hsa-miR-6813-5p, hsa-miR-6814-3p, hsa-miR-6814-5p, hsa-miR-6815-3p, hsa-miR-6815-5p, hsa-miR-6816-3p, hsa-miR-6816-5p, hsa-miR-6817-3p, hsa-miR-6818-3p, hsa-miR-6818-5p, hsa-miR-6819-3p, hsa-miR-6819-5p, hsa-miR-6820-3p,
hsa-miR-6820-5p, hsa-miR-6821-3p, hsa-miR-6822-3p, hsa-miR-6823-5p, hsa-miR-6824-3p, hsa-miR-6825-5p, hsa-miR-6826-5p, hsa-miR-6827-3p, hsa-miR-6827-5p, hsa-miR-6828-5p, hsa-miR-6829-3p, hsa-miR-6829-5p, hsa-miR-6830-3p, hsa-miR-6830-5p, hsa-miR-6831-5p, hsa-miR-6832-3p, hsa-miR-6832-5p, hsa-miR-6833-3p, hsa-miR-6833-5p, hsa-miR-6834-3p, hsa-miR-6834-5p, hsa-miR-6835-3p, hsa-miR-6835-5p, hsa-miR-6836-3p, hsa-miR-6836-5p,
hsa-miR-6837-3p, hsa-miR-6837-5p, hsa-miR-6838-3p, hsa-miR-6838-5p, hsa-miR-6839-3p, hsa-miR-6840-3p, hsa-miR-6840-5p, hsa-miR-6841-3p, hsa-miR-6841-5p, hsa-miR-6842-5p, hsa-miR-6843-3p, hsa-miR-6844, hsa-miR-6845-3p, hsa-miR-6845-5p, hsa-miR-6846-3p, hsa-miR-6846-5p, hsa-miR-6847-5p, hsa-miR-6848-3p, hsa-miR-6848-5p, hsa-miR-6849-3p, hsa-miR-6851-5p, hsa-miR-6852-3p, hsa-miR-6852-5p, hsa-miR-6853-5p, hsa-miR-6854-5p,
hsa-miR-6855-3p, hsa-miR-6855-5p, hsa-miR-6856-5p, hsa-miR-6857-3p, hsa-miR-6857-5p, hsa-miR-6858-3p, hsa-miR-6858-5p, hsa-miR-6859-5p, hsa-miR-6860, hsa-miR-6862-3p, hsa-miR-6863, hsa-miR-6864-3p, hsa-miR-6864-5p, hsa-miR-6865-3p, hsa-miR-6865-5p, hsa-miR-6866-3p, hsa-miR-6866-5p, hsa-miR-6867-3p, hsa-miR-6867-5p, hsa-miR-6868-3p, hsa-miR-6870-3p, hsa-miR-6870-5p, hsa-miR-6871-3p, hsa-miR-6871-5p, hsa-miR-6872-3p,
hsa-miR-6872-5p, hsa-miR-6873-3p, hsa-miR-6873-5p, hsa-miR-6875-3p, hsa-miR-6875-5p, hsa-miR-6876-5p, hsa-miR-6877-3p, hsa-miR-6877-5p, hsa-miR-6878-3p, hsa-miR-6878-5p, hsa-miR-6879-3p, hsa-miR-6879-5p, hsa-miR-6880-3p, hsa-miR-6880-5p, hsa-miR-6881-3p, hsa-miR-6883-3p, hsa-miR-6883-5p, hsa-miR-6884-5p, hsa-miR-6885-3p, hsa-miR-6885-5p, hsa-miR-6886-5p, hsa-miR-6887-3p, hsa-miR-6887-5p, hsa-miR-6888-3p, hsa-miR-6888-5p,
hsa-miR-6889-3p, hsa-miR-6889-5p, hsa-miR-6890-3p, hsa-miR-6891-3p, hsa-miR-6891-5p, hsa-miR-6892-3p, hsa-miR-6893-3p, hsa-miR-6893-5p, hsa-miR-6894-3p, hsa-miR-6895-3p, hsa-miR-6895-5p, hsa-miR-7-1-3p, hsa-miR-7-2-3p, hsa-miR-7-5p, hsa-miR-708-5p, hsa-miR-7106-3p, hsa-miR-7106-5p, hsa-miR-7107-3p, hsa-miR-7108-3p, hsa-miR-7108-5p, hsa-miR-7109-5p, hsa-miR-711, hsa-miR-7110-3p, hsa-miR-7110-5p, hsa-miR-7111-3p,
hsa-miR-7111-5p, hsa-miR-7112-3p, hsa-miR-7112-5p, hsa-miR-7113-3p, hsa-miR-7113-5p, hsa-miR-7114-3p, hsa-miR-7114-5p, hsa-miR-7151-3p, hsa-miR-7151-5p, hsa-miR-7152-5p, hsa-miR-7154-3p, hsa-miR-7154-5p, hsa-miR-7155-3p, hsa-miR-7155-5p, hsa-miR-7156-3p, hsa-miR-7156-5p, hsa-miR-7157-3p, hsa-miR-7157-5p, hsa-miR-7158-3p, hsa-miR-7158-5p, hsa-miR-7160-5p, hsa-miR-7161-3p, hsa-miR-7161-5p, hsa-miR-7162-3p, hsa-miR-7162-5p,
hsa-miR-744-3p, hsa-miR-744-5p, hsa-miR-7515, hsa-miR-758-3p, hsa-miR-759, hsa-miR-760, hsa-miR-761, hsa-miR-762, hsa-miR-765, hsa-miR-766-3p, hsa-miR-766-5p, hsa-miR-767-3p, hsa-miR-767-5p, hsa-miR-769-3p, hsa-miR-769-5p, hsa-miR-7703, hsa-miR-7704, hsa-miR-7843-5p, hsa-miR-7844-5p, hsa-miR-7845-5p, hsa-miR-7847-3p, hsa-miR-7849-3p, hsa-miR-7850-5p, hsa-miR-7855-5p, hsa-miR-7973,
hsa-miR-7977, hsa-miR-7978, hsa-miR-802, hsa-miR-8052, hsa-miR-8053, hsa-miR-8054, hsa-miR-8056, hsa-miR-8059, hsa-miR-8060, hsa-miR-8061, hsa-miR-8062, hsa-miR-8063, hsa-miR-8064, hsa-miR-8066, hsa-miR-8067, hsa-miR-8068, hsa-miR-8070, hsa-miR-8071, hsa-miR-8073, hsa-miR-8074, hsa-miR-8075, hsa-miR-8076, hsa-miR-8078, hsa-miR-8079, hsa-miR-8080,
hsa-miR-8081, hsa-miR-8082, hsa-miR-8084, hsa-miR-8085, hsa-miR-8087, hsa-miR-8089, hsa-miR-8485, hsa-miR-873-3p, hsa-miR-874-3p, hsa-miR-875-3p, hsa-miR-875-5p, hsa-miR-876-5p, hsa-miR-877-3p, hsa-miR-877-5p, hsa-miR-885-3p, hsa-miR-885-5p, hsa-miR-887-5p, hsa-miR-889-3p, hsa-miR-889-5p, hsa-miR-890, hsa-miR-891a-3p, hsa-miR-891a-5p, hsa-miR-891b, hsa-miR-892a, hsa-miR-892b,
hsa-miR-892c-3p, hsa-miR-9-3p, hsa-miR-9-5p, hsa-miR-920, hsa-miR-921, hsa-miR-922, hsa-miR-924, hsa-miR-92a-1-5p, hsa-miR-92a-2-5p, hsa-miR-92a-3p, hsa-miR-92b-3p, hsa-miR-92b-5p, hsa-miR-93-3p, hsa-miR-93-5p, hsa-miR-934, hsa-miR-935, hsa-miR-936, hsa-miR-937-5p, hsa-miR-939-3p, hsa-miR-939-5p, hsa-miR-940, hsa-miR-942-3p, hsa-miR-942-5p, hsa-miR-943, hsa-miR-944,
hsa-miR-9500, hsa-miR-96-3p, hsa-miR-96-5p, hsa-miR-98-3p, hsa-miR-98-5p, hsa-miR-99a-5p
